regulation of hemoglobin biosynthetic process
Homo sapiens, Harmonizome dataset GO Biological Process Annotations 2023

Any process that modulates the frequency, rate or extent of the chemical reactions and pathways resulting in the formation of hemoglobin, an oxygen carrying, conjugated protein containing four heme groups and globin. (Gene Ontology, GO_0046984)

Link: http://amigo.geneontology.org/amigo/term/GO_0046984
Set type: biological process
Association: gene-biological process associations from curated gene annotations
Measurement: association by literature curation

Genes (7):
- ABCB10 (ATP binding cassette subfamily B member 10)
- EIF2AK2 (eukaryotic translation initiation factor 2 alpha kinase 2)
- KLF4 (KLF transcription factor 4)
- LDB1 (LIM domain binding 1)
- PRMT1 (protein arginine methyltransferase 1)
- SLC25A37 (solute carrier family 25 member 37)
- SLC6A9 (solute carrier family 6 member 9)
